Organism: Arabidopsis thaliana
Source: Gene Ontology annotations
Aspect: molecular function
Evidence codes: IDA direct assay; IEA electronic annotation; IMP mutant phenotype

Genes annotated directly (2):
- IMPL2 (inositol monophosphatase family protein): enables, IDA PMID:19339506; IEA
- VTC4 (Inositol monophosphatase family protein): enables, IDA PMID:15550539; IMP PMID:16595667; IDA PMID:19339506; IEA

GO term: L-galactose-1-phosphate phosphatase activity
Catalysis of the reaction: L-galactose-1-phosphate + H2O = L-galactose + phosphate.
Identifier: GO:0010347
Parent terms: is a galactose-1-phosphate phosphatase activity
